Gene list: stagedependent
Species: Homo sapiens
Database: Harmonizome dataset GeneRIF Biological Term Annotations
Set type: biological term
Association: gene-biological term associations from literature-supported statements describing functions of genes
Measurement: association by literature curation

Genes (17):
- ZFPM1 (zinc finger protein, FOG family member 1)
- ERVW-1 (endogenous retrovirus group W member 1, envelope)
- PIWIL1 (piwi like RNA-mediated gene silencing 1)
- TRB (T cell receptor beta locus)
- NUPR1 (nuclear protein 1, transcriptional regulator)
- CD3D (CD3 delta subunit of T-cell receptor complex)
- TRA (T cell receptor alpha locus)
- WNT5B (Wnt family member 5B)
- CCN1 (cellular communication network factor 1)
- CD3G (CD3 gamma subunit of T-cell receptor complex)
- TBX3 (T-box transcription factor 3)
- NOG (noggin)
- FOXP1 (forkhead box P1)
- ANGPTL2 (angiopoietin like 2)
- CDH1 (cadherin 1)
- PYCARD (PYD and CARD domain containing)
- TIMP1 (TIMP metallopeptidase inhibitor 1)
